enzyme-directed rRNA pseudouridine synthesis
Danio rerio, Gene Ontology annotations

The intramolecular conversion of uridine to pseudouridine during ribosome biogenesis where the enzyme specifies the site that becomes pseudouridylated without using a guide RNA.

Identifier: GO:0000455
Parent terms: is a rRNA pseudouridine synthesis
Aspect: biological process
Evidence codes: IBA biological aspect of ancestor

Genes annotated directly (3):
- rpusd1 (RNA pseudouridine synthase domain containing 1): involved in, IBA
- rpusd2 (RNA pseudouridine synthase domain containing 2): involved in, IBA
- rpusd4 (RNA pseudouridine synthase D4): involved in, IBA
